Organism: Danio rerio
Source: Gene Ontology annotations
Aspect: cellular component
Evidence codes: IBA biological aspect of ancestor; IEA electronic annotation

Genes annotated directly (6):
- fmn1 (formin 1): located in, IEA
- aif1l (allograft inflammatory factor 1 like): colocalizes with, IBA
- si:dkey-40c11.2 (si:dkey-40c11.2): colocalizes with, IBA
- fmn2a (formin 2a): located in, IEA
- dbnlb (drebrin like b): colocalizes with, IBA
- fmn2b (formin 2b): located in, IEA

Genes annotated directly: is active in, IBA (15):
actb2, cisha, coro1ca, coro1cb, coro2aa, coro6, diaph2, fhdc2, lcp1, myo9aa, pls1, pls3, tpm3, tpma, twf2b

Further genes annotated to more specific terms (8):
- pdlim3b (PDZ and LIM domain 3b)
- pdlim2 (PDZ and LIM domain 2 (mystique))
- specc1lb (sperm antigen with calponin homology and coiled-coil domains 1-like b)
- specc1la (sperm antigen with calponin homology and coiled-coil domains 1-like a)
- gas2l3 (growth arrest specific 2 like 3)
- specc1 (sperm antigen with calponin homology and coiled-coil domains 1)
- si:ch211-195o20.7 (si:ch211-195o20.7)
- pdlim7 (PDZ and LIM domain 7)

GO term: actin filament
A filamentous structure formed of a two-stranded helical polymer of the protein actin and associated proteins. Actin filaments are a major component of the contractile apparatus of skeletal muscle and the microfilaments of the cytoskeleton of eukaryotic cells. The filaments, comprising polymerized globular actin molecules, appear as flexible structures with a diameter of 5-9 nm. They are organized into a variety of linear bundles, two-dimensional networks, and three dimensional gels. In the cytoskeleton they are most highly concentrated in the cortex of the cell just beneath the plasma membrane.
Identifier: GO:0005884
Synonyms: microfilament
Parent terms: is a polymeric cytoskeletal fiber; part of actin cytoskeleton
Child terms with annotated genes: filamentous actin (8)
